Organism: Homo sapiens
Source: Harmonizome dataset DisGeNET Gene-Disease Associations
Set type: disease
Association: gene-disease associations curated from genetic association studies
Measurement: genetic association by data aggregation from genome-wide association and other genetic association studies

Genes (30):
- ARFGAP1 (ARF GTPase activating protein 1)
- AS3MT (arsenite methyltransferase)
- CAMKMT (calmodulin-lysine N-methyltransferase)
- CBL (Cbl proto-oncogene)
- CHD4 (chromodomain helicase DNA binding protein 4)
- CHRNA4 (cholinergic receptor nicotinic alpha 4 subunit)
- CNTN4 (contactin 4)
- DOCK8 (dedicator of cytokinesis 8)
- DRD2 (dopamine receptor D2)
- KCNQ2 (potassium voltage-gated channel subfamily Q member 2)
- KCNT1 (potassium sodium-activated channel subfamily T member 1)
- KIF1A (kinesin family member 1A)
- LRP2 (LDL receptor related protein 2)
- MAPK3 (mitogen-activated protein kinase 3)
- MECP2 (methyl-CpG binding protein 2)
- MSL3 (MSL complex subunit 3)
- NANS (N-acetylneuraminate synthase)
- NTRK2 (neurotrophic receptor tyrosine kinase 2)
- PDC (phosducin)
- PMP22 (peripheral myelin protein 22)
- PNKP (polynucleotide kinase 3'-phosphatase)
- PTEN (phosphatase and tensin homolog)
- SHANK3 (SH3 and multiple ankyrin repeat domains 3)
- SLC2A1 (solute carrier family 2 member 1)
- SLC33A1 (solute carrier family 33 member 1)
- SLC4A4 (solute carrier family 4 member 4)
- SLC6A8 (solute carrier family 6 member 8)
- STAMBP (STAM binding protein)
- TBCD (tubulin folding cofactor D)
- WDFY4 (WDFY family member 4)

Set: Child Development Deviations
Link: https://www.disgenet.org/browser/0/1/0/C0085996
